# PDE1B

Organism: Homo sapiens
Source: Harmonizome dataset Pathway Commons Protein-Protein Interactions
Set type: interacting protein
Association: protein-protein associations from low-throughput or high-throughput protein-protein interaction data
Measurement: association by data aggregation

phosphodiesterase 1B, calmodulin-dependent. The protein encoded by this gene belongs to the cyclic nucleotide phosphodiesterase (PDE) family, and PDE1 subfamily. Members of the PDE1 family are calmodulin-dependent PDEs that are stimulated by a calcium-calmodulin complex. This PDE has dual-specificity for the second messengers, cAMP and cGMP, with a preference for cGMP as a substrate. cAMP and cGMP function as key regulators of many important physiological processes. Alternatively spliced transcript variants encoding different isoforms have been described for this gene.[provided by RefSeq, Jul 2011] (NCBI Entrez Gene Database, 5153)

Genes (4):
- PPAT (phosphoribosyl pyrophosphate amidotransferase)
- POT1 (protection of telomeres 1)
- UBE3A (ubiquitin protein ligase E3A)
- CALM1 (calmodulin 1)

Link: http://www.ncbi.nlm.nih.gov/gene/5153
